# BROUSSONIN A

Organism: Homo sapiens
Source: Probes & Drugs

Targets (4):
- CYP19A1 (cytochrome P450 family 19 subfamily A member 1): biochemical pActivity 4.52
- ESR1 (estrogen receptor 1): biochemical pActivity 5.09; cellular pActivity 5.8
- ESR2 (estrogen receptor 2): biochemical pActivity 5.75; cellular pActivity 6.28
- PNLIP (pancreatic lipase): biochemical pActivity 4.01
